# egl-4

Organism: Caenorhabditis elegans
Source: WormEnrichr library GO Biological Process 2018
Set type: genes annotated to a Gene Ontology biological process

Genes (10):
- egl-3 (Neuroendocrine convertase 2)
- nlp-7 (Neuropeptide-like protein 7)
- drag-1 (Repulsive guidance molecule B homolog drag-1)
- phb-2 (Mitochondrial prohibitin complex protein 2)
- pat-4 (Integrin-linked protein kinase homolog pat-4)
- nac-2 (Sodium-dependent high-affinity dicarboxylate transporter 2)
- phb-1 (Mitochondrial prohibitin complex protein 1)
- gld-3 (Defective in germ line development protein 3)
- mus-81 (Crossover junction endonuclease MUS81)
- pat-3 (Integrin beta pat-3)
